hemoglobin D disease
Homo sapiens, Rat Genome Database disease ontology annotations

Identifier: DOID:5378
Synonyms: Hb-D disease
Parent terms: is a hemoglobinopathy
Evidence codes: IAGP association of genotype and phenotype

Genes annotated directly (1):
- HBB (hemoglobin subunit beta): IAGP from ClinVar PMID:25741868
